Term: vitamin D-dependent rickets
Species: Homo sapiens
Database: DISEASES (Jensen lab), knowledge channel; confidence from 1 to 5
Description: A bone development disease that is characterized by softening and weakening of the bones, hypocalcemia, high levels of parathyroid hormone and hypophosphatemia.
Identifier: DOID:0080883
Parent terms: is a bone development disease; is a rickets

Genes annotated directly (2):
- CYP27B1 (cytochrome P450 family 27 subfamily B member 1): confidence 5, MedlinePlus
- CYP2R1 (cytochrome P450 family 2 subfamily R member 1): confidence 5, MedlinePlus
